Organism: Mus musculus
Source: miEAA, GO Annotations indirect mature

microRNAs (3):
mmu-miR-34b-5p mmu-miR-335-3p mmu-miR-15a-5p

microRNA set: choline kinase activity (GO:0004103)
